MDM1 (Homo sapiens): relations recorded in curated interaction databases

MDM1 interacts with CBX4 (IntAct) [PMID 21282530]; CCDC57 (IntAct/BioGRID) [PMID 32296183]; CDK5RAP2 (IntAct) [PMID 35709258]; CEP63 (IntAct) [PMID 35709258]; E2F1 (BIND) [PMID 12808131]; HDAC8 (IntAct/BioGRID) [PMID 23752268]; HOMER3 (IntAct/BioGRID) [PMID 32296183]; MAGEA4 (IntAct/BioGRID) [PMID 26186194, 28514442, 33961781]; POC1A (IntAct/BioGRID) [PMID 28514442, 33961781]; RIGI (BioGRID) [PMID 32513696]; S100P (BioGRID) [PMID 33961781]; UBE3A (BioGRID) [PMID 26506232].